Organism: Homo sapiens
Source: GenCC gene-disease validity submissions

Genes (1):
- FGFR3 (fibroblast growth factor receptor 3): moderate (autosomal dominant, ClinGen) PMID:10053006 PMID:11406607; strong (autosomal dominant, Labcorp Genetics (formerly Invitae)) PMID:10053006 PMID:10671061; supportive (autosomal dominant, Orphanet) PMID:10053006 PMID:18076102; strong (autosomal dominant, PanelApp Australia) PMID:20301628

Disease: severe achondroplasia-developmental delay-acanthosis nigricans syndrome
Identifier: MONDO:0014658
